# corticotropin secretion

Organism: Mus musculus
Source: Gene Ontology annotations
Aspect: biological process
Evidence codes: IMP mutant phenotype

The regulated release of corticotropin by a cell. Corticotropin hormone is a polypeptide hormone synthesized and secreted from corticotropes in the anterior lobe of the pituitary gland in response to corticotropin-releasing hormone (CRH) released by the hypothalamus.

Genes annotated directly (1):
- Aqp1 (aquaporin 1): acts upstream of or within, IMP (occurs in adenohypophysis pars anterior) PMID:18511498

Identifier: GO:0051458
Synonyms: ACTH secretion; adrenocorticotropic hormone secretion; adrenotropic hormone secretion; adrenotropin secretion; corticotropic hormone secretion
Parent terms: is a peptide hormone secretion
